Organism: Homo sapiens
Source: TFLink, small-scale evidence

Targets (1):
- MYC (MYC proto-oncogene, bHLH transcription factor): inferred by curator [TRRUST]; PMID 29087512, 9797456

Transcription factor: BIN1 (bridging integrator 1)
